# cellular response to histamine

Organism: Canis lupus familiaris
Source: Gene Ontology annotations
Aspect: biological process
Evidence codes: IEA electronic annotation

Any process that results in a change in state or activity of a cell (in terms of movement, secretion, enzyme production, gene expression, etc.) as a result of a histamine stimulus. Histamine, the biogenic amine 2-(1H-imidazol-4-yl)ethanamine, is involved in local immune responses as well as regulating physiological function in the gut and acting as a neurotransmitter.

Genes annotated directly (3):
- DIAPH1 (diaphanous related formin 1): involved in, IEA
- GABRB3 (gamma-aminobutyric acid type A receptor subunit beta3): involved in, IEA
- HRH1 (histamine receptor H1): involved in, IEA

Identifier: GO:0071420
Synonyms: cellular response to histamine stimulus
Parent terms: is a response to histamine; is a cellular response to nitrogen compound
